# Cardiac Fibrosis

Organism: Homo sapiens
Source: Harmonizome dataset DisGeNET Gene-Disease Associations
Set type: disease
Association: gene-disease associations curated from genetic association studies
Measurement: genetic association by data aggregation from genome-wide association and other genetic association studies

formation of fibrous tissue within the heart often resulting from inflammation or injury (Mammalian Phenotype Ontology, MP_0003141)

Genes (249):
RLN2, LGALS3, TGFBR2, TRAM1, GRAP2, REN, AHR, DAG1, FOXM1, ITGA2, APLN, DCN, SRA1, ATM, CYP11B2, SLC6A4, PXDN, LGALS16, CASP8, CXCL9, LRG1, IL10, PPARD, TRPM7, CAV3,
ACTB, PARP1, NOX4, SMURF2, GRK5, MAPK3, HNF4A, AHSA1, LEP, RXFP1, DPP4, SMAD7, NLRP3, SIRT3, NR3C2, LGALS13, TACR1, F3, DNMT3A, RASSF1, AGTR1, IL6, TAC1, GABPA, BRD4,
AIMP2, ENG, LUM, KL, IGF1, ALDH2, SGSM3, SERPINE1, GDF2, EDN1, RNF111, B2M, DUSP1, JTB, MAPK1, COL1A1, ADRB1, TIMP2, SMN2, SLC5A2, PLN, NR3C1, IFNG, SLC33A1, MIXL1,
SOX9, DMD, TICAM2, CCN5, AGGF1, ADGRL4, RNF4, IL32, ATG5, MTA3, PPIG, MSC, MITF, MAPK8, LYPD5, CD44, STAT3, FN1, IL16, AARS1, NFKBIA, CCL20, ACVR1B, PPARG, CTF1,
S1PR1, LOXL2, HGF, PRKCD, RYR2, PTK2, NOTCH2, FGF21, CCL2, WNT1, MFN2, MIF, RCN3, BCL10, TNFRSF12A, ACKR3, MDM2, TGFBR1, CTNNB1, OGN, MRTFA, C5, AREG, S100A4, ABCC6,
SIRT7, FGF23, HSF1, NOX1, ANGPT2, RNF19A, CCN2, DDR2, AR, MEF2A, GCG, TMED7-TICAM2, POSTN, PDGFD, ACE2, PDGFRB, GSK3B, CYTL1, ADAMTS16, NLRC5, SMAD2, SIRT1, EGFR, TGM2, TRPC6,
PTEN, OGG1, TNF, TMED7, ACVRL1, KCNK2, PPARA, KLK1, GREM2, UTS2, RETN, OSM, PRAP1, HDAC9, NOD2, IL1B, RCAN3, TGFB1, SUMO1, CRK, ST3GAL4, CXCR4, SMPD1, IL17RA, TRIM72,
RBM24, CEBPB, HSPB7, C5AR1, MSTN, GAS6, ETS1, VEGFA, GJA1, NFE2L2, SLC6A6, MMP2, HDAC1, EVA1A, NR1I2, PLAU, MTOR, TTR, GSN, MMP9, ACE, DECR1, TNFRSF1A, GHRL, SPP1,
AGT, ALOX15, PFN2, AARS2, BMI1, PML, PLG, CRP, TRPA1, PKHD1, HLA-DMB, FLNA, FSTL3, CYBB, SMAD3, IL33, SMN1, ITGA11, WWP2, TIMM50, CD69, TLR2, HSD11B1, CYP1A1, CCN1,
TXNDC5, SPRR2B, FBN1, TRPV3, ATF3, MMP7, VIM, SCN5A, VPS51, GHSR, RIT1, INSL6, PIN1, AGER, MAPK14, ADM, NR4A1, PLEKHA7, RASAL1, CILP, POLDIP2, F2RL1, NOS3, BHLHE40

Link: https://www.disgenet.org/browser/0/1/0/C1397307
